Organism: Homo sapiens
Source: Enrichr library Cancer Cell Line Encyclopedia
Set type: genes highly expressed in a cancer cell line relative to other lines
Resource: https://portals.broadinstitute.org/ccle/home

Genes (153):
SEPTIN12 AAA1 ACTL7A AGR3 AK7 AKAP3 ALPG ANXA13 AQP1 ARHGAP20 ARHGDIG ARHGEF10L ARHGEF38 ASIC5 ATOH1 ATP2C2 B3GNT4 B3GNT7 BCL2L14 BTBD8 C10orf95 C2orf72 C9orf152 CAPN5 CATSPERB
CCN6 CCNB3 CDH17 CDNF CIRBP-AS1 CLDN15 CLEC2L DEFB118 DLEC1 DMGDH DNAAF6 DQX1 EFNA3 ELAPOR1 FAM124A FLJ40852 FNDC11 FOXA3 FOXH1 FSHR FUT3 FUT6 GABRB2 GALNT8 GCGR
GFPT1 GJA10 GLI2 GLOD5 GP2 GPA33 GPRIN3 GSKIP HNF4G HNRNPL HOTTIP HOXA11-AS HOXA13 HSD17B2 IL1R2 IQCF2 KATNAL2 KCNH8 KLKB1 LGALS4 LINC00261 LINC00347 LOC100128496 LOC100129794 LOC100130331
LOC100271832 LOC100505533 LOC100505918 LOC100505933 LOC100505989 LOC100506102 LOC100506681 LOC100507173 LOC100507479 LOC219347 LOC255411 LOC286114 LOC338579 LOC338651 LOC388942 LOC389023 LOC400643 LOC400752 LOC441461 LOC728978 LYZ MTNR1A MUC12 MUC2 MUC3A
MUC5B MYO3A NEU4 NME9 NOX1 NOXRED1 NR3C2 NXPE1 NXPE4 OR1D2 PCSK4 PDE4C PHGR1 PLA2G2A PLAAT5 PLCD1 POF1B POU2AF3 PPP1R1B PPP1R36 PRB3 PRSS58 PTPRB REG1A REG1B
REG4 RNASE1 RPL28 RTP1 SACK1E SAMD13 SBSPON SEMA4G SERPINA2 SI SLCO1C1 SPINK4 ST6GALNAC1 STARD6 TAS2R1 TAS2R4 TEX38 TLN2 TNFRSF11A TRABD2A TRAV10 TRIM42 UGT1A8 XK ZBTB12
ZBTB20-AS1 ZBTB7C ZNF461

Gene set: SNU175 LARGE INTESTINE
